Organism: Homo sapiens
Source: miEAA, miRBase Seed family mature

microRNAs (1):
hsa-miR-3144-3p

microRNA set: UAUACCU
